Organism: Homo sapiens
Source: miEAA, NPInter mature

microRNAs (18):
- hsa-miR-410-3p
- hsa-miR-1271-3p
- hsa-miR-15b-5p
- hsa-miR-503-3p
- hsa-miR-371a-3p
- hsa-miR-96-5p
- hsa-miR-16-1-3p
- hsa-miR-424-5p
- hsa-miR-370-3p
- hsa-miR-22-3p
- hsa-miR-6088
- hsa-miR-195-3p
- hsa-miR-182-3p
- hsa-miR-4770
- hsa-miR-497-3p
- hsa-miR-3139
- hsa-miR-143-3p
- hsa-miR-103a-2-5p

microRNA set: CTD-2319I12.4
